# Human rhinovirus A100 2A

Organism: Homo sapiens
Source: Enrichr library Virus-Host PPI P-HIPSTer 2020
Set type: human proteins that interact, or are predicted to interact, with a virus or viral protein
Resource: http://phipster.org/

Genes (12):
ARHGEF4, GRB2, SFN, SRC, STAT1, STAT3, YWHAB, YWHAE, YWHAG, YWHAH, YWHAQ, YWHAZ
